Organism: Homo sapiens
Source: TransmiR v3, ChIP-seq

Level 1: binding at a predicted promoter (36):
- hsa-mir-101-1
- hsa-mir-1208
- hsa-mir-12136
- hsa-mir-1301
- hsa-mir-1302-10
- hsa-mir-135b
- hsa-mir-139
- hsa-mir-153-1
- hsa-mir-153-2
- hsa-mir-204
- hsa-mir-2681
- hsa-mir-2682
- hsa-mir-3191
- hsa-mir-3646
- hsa-mir-3659
- hsa-mir-3671
- hsa-mir-3919
- hsa-mir-422a
- hsa-mir-4285
- hsa-mir-4301
- hsa-mir-4705
- hsa-mir-4709
- hsa-mir-4793
- hsa-mir-486-1
- hsa-mir-5186
- hsa-mir-5704
- hsa-mir-5707
- hsa-mir-595
- hsa-mir-6859-2
- hsa-mir-7-3
- hsa-mir-7152
- hsa-mir-7161
- hsa-mir-8065
- hsa-mir-885
- hsa-mir-9-3
- hsa-mir-95

Level 2: binding at a promoter supported by high-throughput data (9):
hsa-mir-6804, hsa-mir-637, hsa-mir-6859-3, hsa-mir-5682, hsa-mir-4485, hsa-mir-1253, hsa-mir-6802, hsa-mir-591, hsa-mir-6803

Transcription factor: MIER2 (MIER family member 2)
